Organism: Homo sapiens
Source: MSigDB 2026.2.Hs, Reactome pathways

Members (25):
C5AR1 CCL2 CCR2 CCR5 CD14 CD163 CD36 CD86 CSF1 CSF3 CX3CR1 CXCL8 FCAR FCGR1A FCGR3A HLA-DRA IFNG IL10 IL1B IL6 ITGAM ITGAX S100A8 S100A9 TNF

Gene set: REACTOME_DIFFERENTIATION_OF_CIRCULATING_MONOCYTES
Differentiation of Circulating Monocytes
Exact source: R-HSA-9968734
